# ZNF385D (zinc finger protein 385D)

Organism: Homo sapiens
Source: ChEA3 tissue library, ovary
Content: genes co-expressed with the factor in samples of this tissue

Co-expressed genes (300):
ITK, TRGC2, AC011242.5, ZP4, FRMPD1, ZIM3, PPP1R14BP2, UNGP1, SLC4A1, DEFA10P, FBXW10, CDHR4, TERB1, CCT6A2P, OR10J6P, CWH43, USP17L7, TMEM78, DYNAP, GAL3ST2, AGBL2, IL17RD, SPATA7, PRAMEF2, RP11-793H13.10,
ABCC13, HVCN1, ASPA, DDX59, OR51G2, ZC3H12B, ACE3P, AC005255.6, LILRB5, VMAC, MRPS31P5, KCNA1, AC069063.2, DPY19L1P2, MLIP, ZNF835, CA14, EIF4BP9, AC112198.1, CUZD1, OR7E2P, PLEKHD1, RP11-635O16.1, GJD4, ALOX12P1,
RP5-875O13.7, OR10AB1P, CTD-2057J6.2, DSTNP4, HSP90AB2P, CNOT7P2, RAC1P6, RPL23AP93, SPATA3, NAT8B, KRT18P57, IGBP1P3, RP5-828K20.1, RP11-206P5.1, LIPF, CEP126, NOC2LP2, GPR79P, RP11-96L14.7, GJA9, UTY, FSAF1, ZNF544, RP11-261C10.8, IDO2,
NPAP1P2, CFAP69, RP11-277I20.3, KCNJ15, ZNF501, TNPO1P3, AC009274.6, ENO1P3, RBM22P1, IGBP1P5, SLC6A3, FOXR2, NIM1K, AF196972.4, PALM2AKAP2, CLEC4D, FMO2, BCO2, VN1R1, EYS, RHOT1P1, GLULP4, MTCO1P25, RSPH10B2, EEF1GP6,
HYKK, ENO1P2, MRPL48P1, EIF4A1P8, DSG4, OR7E101P, CT45A11P, LAMB4, SAYSD1, PIP5K1B, YBX2P1, SUGT1P2, LYPD5, H3P16, SNRPD1, CTB-167G5.6, ACSM6, MRPS17P1, CLIC4P1, RP11-175P13.3, KIF4B, TRPC2, IL17A, FNBP4, COL6A4P2,
MTND6P18, PKDREJ, GAPDHP75, STARD8, CFL1P2, KLHL2, SERF1A, AC002543.2, GAPT, MAN1C1, RP11-700P18.1, MSNP1, WDR19, NFE2, NYX, HNRNPA1P68, SCGB3A2, RP11-357K9.2, RASGRP3, CCDC116, FSCB, LINC03042, VPS33A, DUX4L51, PEX5L,
SLC13A1, GJD2, RALGPS1, OR4A45P, AC064850.4, TTC23, BPIFA3, RP11-537I16.2, KCTD9P2, RP11-497H16.5, JKAMPP1, RP3-370M22.8, HMGB1P27, RFT1, PRELID1P2, IGLV3-32, CLEC7A, ROBO2, RP11-452D2.1, POM121L10P, USP17L8, EGFLAM, DNAJC28, LILRA2, RP3-467N11.2,
OR9Q2, RP11-44M6.3, RCC2P7, SEPTIN10P1, RP11-561N12.8, KRT8P12, AL772307.1, DUSP28, RP11-420J11.1, NPM1P38, OR14A2, SYN3, RSPH10B, DYNC2LI1, SFTPA2, MRLN, ZNF233, KIR2DL1, RP11-831F12.3, CICP27, TRIM7, DIRAS2, TBX6, OR2AT4, RP11-611L7.2,
PTPN2P1, CAMKK1, LMX1A, AC090453.1, RP11-54I5.1, TTLL6, RP11-123J14.4, RPL23AP34, TRIM73, ZNF969P, RP3-323K23.3, HMGB3P8, PNKDP1, RPL23AP32, MPHOSPH9, RP1-232L22__B.1, GML, NCR3, RP11-354K4.1, GOLGA8N, BTBD19, CTB-162E12.1, ABCB10P1, LRRC37A9P, OSTCP1,
AC018804.6, DNM1P34, PPM1M, RP11-667K14.8, AICDA, OR10V3P, ZNF135, CENPIP1, ZNF70, PRAMEF14, ZNF676, FBXW12, CELF5, RFX4, INTS6P1, FOXP2, RP11-227D13.2, DCX, TMEM253, TMEM182, SLC25A45, RP11-153M7.1, NEXMIF, ZNF671, CAGE1,
MPIG6B, PCBD2, TCP10L2, USHBP1, TAS2R39, FAM90A27P, EFHD2, RAD51D, BARD1, ZNF385C, RP11-248J23.7, MYOCD, RPP14, PGBD3, SPATA31G1, MGAM, SH2D3A, SEC14L6, CMAHP, ADAT1, PRAMEF34P, AC074141.1, RP11-578O24.2, RPS10P16, MAGEA8,
DNAJC5B, RP11-468E2.6, MYL3, RP11-713C19.2, MYO15A, CTB-75G16.1, GCNT2, LGI1, PKD1L1, EFCAB8, HFE, RNF39, RP11-38O23.4, BNIP3P41, RP11-486G15.1, RP11-51L5.5, RALYL, OR1J2, ADGRB3, C12orf42, AC024560.3, THAP12P7, TAS2R40, GZMA, FAR2P2
